Microtubule-associated protein (MAP)
Therapeutic Target Database, successful target

Gene: MAP1A; MAP1B
Synonyms: Microtubule-associated protein 1; MAP-1
Function: Binds to the tubulin subunits that make up microtubules to regulate their stability. Invovled in stabilizing and destabilizing microtubules, guiding microtubules towards specific cellular locations, cross-linking microtubules and mediating the interactions of microtubules with other proteins in the cell.

Drugs by highest clinical status
Approved: Demecolcine (modulator)
Phase 1: RG7304 (modulator)
Investigative: Costunolide (binder)
